# transport vesicle (GO:0030133)

Organism: Mus musculus
Source: miEAA, GO Annotations indirect mature

microRNAs (96):
- mmu-miR-10a-5p
- mmu-miR-10b-5p
- mmu-miR-1187
- mmu-miR-1195
- mmu-miR-1198-5p
- mmu-miR-1199-5p
- mmu-miR-124-3p
- mmu-miR-125a-3p
- mmu-miR-125a-5p
- mmu-miR-125b-5p
- mmu-miR-126a-5p
- mmu-miR-136-5p
- mmu-miR-149-5p
- mmu-miR-15a-5p
- mmu-miR-17-5p
- mmu-miR-181a-5p
- mmu-miR-186-5p
- mmu-miR-1903
- mmu-miR-190a-5p
- mmu-miR-1912-3p
- mmu-miR-1946b
- mmu-miR-1953
- mmu-miR-1958
- mmu-miR-201-5p
- mmu-miR-207
- mmu-miR-210-3p
- mmu-miR-24-3p
- mmu-miR-26a-5p
- mmu-miR-290a-5p
- mmu-miR-292a-5p
- mmu-miR-297a-5p
- mmu-miR-29a-3p
- mmu-miR-29b-3p
- mmu-miR-29c-3p
- mmu-miR-302c-3p
- mmu-miR-3064-3p
- mmu-miR-3078-5p
- mmu-miR-3089-5p
- mmu-miR-3097-3p
- mmu-miR-3100-5p
- mmu-miR-3102-3p
- mmu-miR-3108-5p
- mmu-miR-324-3p
- mmu-miR-329-3p
- mmu-miR-335-3p
- mmu-miR-339-5p
- mmu-miR-344d-3p
- mmu-miR-344e-3p
- mmu-miR-3473c
- mmu-miR-34a-5p
- mmu-miR-34b-5p
- mmu-miR-34c-5p
- mmu-miR-351-5p
- mmu-miR-362-3p
- mmu-miR-384-3p
- mmu-miR-3966
- mmu-miR-410-3p
- mmu-miR-425-5p
- mmu-miR-449a-5p
- mmu-miR-449b
- mmu-miR-449c-5p
- mmu-miR-450b-3p
- mmu-miR-466a-5p
- mmu-miR-466d-5p
- mmu-miR-466e-5p
- mmu-miR-466h-5p
- mmu-miR-466i-5p
- mmu-miR-466j
- mmu-miR-466k
- mmu-miR-466l-5p
- mmu-miR-466m-5p
- mmu-miR-466n-5p
- mmu-miR-466p-5p
- mmu-miR-466q
- mmu-miR-471-3p
- mmu-miR-541-5p
- mmu-miR-542-3p
- mmu-miR-544-5p
- mmu-miR-546
- mmu-miR-665-3p
- mmu-miR-669a-3-3p
- mmu-miR-669a-3p
- mmu-miR-669m-5p
- mmu-miR-669o-3p
- mmu-miR-677-5p
- mmu-miR-695
- mmu-miR-706
- mmu-miR-709
- mmu-miR-712-5p
- mmu-miR-717
- mmu-miR-741-3p
- mmu-miR-742-3p
- mmu-miR-758-3p
- mmu-miR-7b-5p
- mmu-miR-804
- mmu-miR-875-3p
